GO term: protein K48-linked deubiquitination
Species: Candida dubliniensis CD36
Database: Gene Ontology annotations
Description: A protein deubiquitination process in which a K48-linked ubiquitin chain, i.e. a polymer of ubiquitin formed by linkages between lysine residues at position 48 of the ubiquitin monomers, is removed from a protein.
Identifier: GO:0071108
Parent terms: is a protein deubiquitination
Aspect: biological process
Evidence codes: IEA electronic annotation

Genes annotated directly (1):
- UBP13 (ubiquitin-specific protease): acts upstream of or within, IEA
